Organism: Homo sapiens
Source: miEAA, miRTarBase mature

microRNAs (31):
- hsa-miR-10a-5p
- hsa-miR-122-5p
- hsa-miR-122b-5p
- hsa-miR-1260b
- hsa-miR-127-5p
- hsa-miR-142-3p
- hsa-miR-146a-5p
- hsa-miR-146b-5p
- hsa-miR-193b-3p
- hsa-miR-23b-3p
- hsa-miR-3135b
- hsa-miR-335-5p
- hsa-miR-3652
- hsa-miR-376a-3p
- hsa-miR-376b-3p
- hsa-miR-3976
- hsa-miR-421
- hsa-miR-423-3p
- hsa-miR-4430
- hsa-miR-4517
- hsa-miR-4634
- hsa-miR-4695-3p
- hsa-miR-4712-3p
- hsa-miR-4746-3p
- hsa-miR-504-3p
- hsa-miR-539-5p
- hsa-miR-589-5p
- hsa-miR-648
- hsa-miR-7153-5p
- hsa-miR-744-5p
- hsa-miR-92b-3p

microRNA set: COPA
